microRNA set: nuclear thyroid hormone receptor binding (GO:0046966)
Species: Homo sapiens
Database: miEAA, GO Annotations indirect mature

microRNAs (583):
hsa-miR-4768-3p, hsa-miR-3614-5p, hsa-miR-4433a-3p, hsa-miR-6077, hsa-let-7i-5p, hsa-miR-208a-5p, hsa-miR-3648, hsa-miR-3941, hsa-miR-6834-5p, hsa-miR-548a-5p, hsa-miR-6783-5p, hsa-miR-4432, hsa-miR-374a-5p, hsa-miR-23a-3p, hsa-miR-215-5p, hsa-miR-4286, hsa-miR-23b-3p, hsa-miR-4303, hsa-miR-302c-3p, hsa-miR-466, hsa-miR-718, hsa-miR-548as-5p, hsa-miR-450b-3p, hsa-miR-4753-5p, hsa-miR-3929,
hsa-miR-5581-3p, hsa-miR-4258, hsa-miR-548ar-5p, hsa-miR-548j-3p, hsa-miR-4755-3p, hsa-miR-30c-1-3p, hsa-miR-548h-5p, hsa-miR-4495, hsa-miR-20b-3p, hsa-miR-6785-5p, hsa-miR-548c-5p, hsa-miR-587, hsa-miR-30d-5p, hsa-miR-5688, hsa-miR-379-5p, hsa-miR-6743-3p, hsa-miR-519a-5p, hsa-miR-1226-5p, hsa-miR-92a-3p, hsa-miR-3945, hsa-miR-7151-3p, hsa-miR-548ad-5p, hsa-miR-3662, hsa-miR-4731-5p, hsa-miR-921,
hsa-miR-4458, hsa-miR-7703, hsa-miR-6129, hsa-miR-4795-5p, hsa-miR-526b-3p, hsa-miR-3622b-5p, hsa-miR-106b-5p, hsa-miR-1-3p, hsa-miR-149-3p, hsa-miR-627-3p, hsa-miR-181b-5p, hsa-miR-382-3p, hsa-miR-26b-5p, hsa-miR-4668-5p, hsa-miR-6720-5p, hsa-miR-2115-5p, hsa-miR-6792-3p, hsa-miR-3922-5p, hsa-miR-548y, hsa-miR-190a-5p, hsa-miR-6840-3p, hsa-miR-548c-3p, hsa-miR-205-5p, hsa-miR-548j-5p, hsa-miR-548ah-3p,
hsa-miR-4777-5p, hsa-miR-6779-5p, hsa-miR-524-5p, hsa-miR-548ap-5p, hsa-miR-4438, hsa-miR-544b, hsa-miR-6838-5p, hsa-miR-383-5p, hsa-miR-6862-5p, hsa-miR-8079, hsa-miR-5787, hsa-let-7d-5p, hsa-miR-4257, hsa-miR-1910-3p, hsa-miR-4324, hsa-miR-181d-5p, hsa-miR-4695-5p, hsa-miR-665, hsa-miR-485-5p, hsa-miR-548ak, hsa-miR-6849-3p, hsa-miR-25-5p, hsa-miR-6831-3p, hsa-miR-5093, hsa-miR-507,
hsa-miR-4715-3p, hsa-miR-22-3p, hsa-miR-6867-5p, hsa-miR-30b-5p, hsa-miR-99a-5p, hsa-miR-6799-5p, hsa-miR-224-5p, hsa-miR-520d-5p, hsa-miR-149-5p, hsa-miR-4325, hsa-miR-4796-3p, hsa-miR-573, hsa-miR-3184-5p, hsa-miR-877-3p, hsa-miR-148b-3p, hsa-miR-3664-3p, hsa-miR-6832-5p, hsa-miR-6512-3p, hsa-miR-18a-5p, hsa-miR-6858-5p, hsa-miR-223-5p, hsa-miR-3689e, hsa-miR-520c-5p, hsa-miR-758-3p, hsa-miR-4477a,
hsa-miR-608, hsa-miR-3616-5p, hsa-miR-7157-5p, hsa-miR-6758-5p, hsa-miR-4516, hsa-miR-190b-5p, hsa-miR-891b, hsa-miR-518d-5p, hsa-miR-493-5p, hsa-miR-6819-5p, hsa-miR-769-3p, hsa-miR-511-3p, hsa-miR-4487, hsa-miR-5580-3p, hsa-miR-4481, hsa-miR-548ao-5p, hsa-miR-548au-5p, hsa-miR-216b-3p, hsa-miR-4310, hsa-miR-497-5p, hsa-miR-329-3p, hsa-miR-338-5p, hsa-miR-1246, hsa-miR-6809-5p, hsa-miR-3689a-5p,
hsa-miR-670-3p, hsa-miR-30b-3p, hsa-miR-2114-5p, hsa-miR-5189-5p, hsa-miR-423-5p, hsa-miR-145-3p, hsa-miR-520b-3p, hsa-miR-4485-5p, hsa-miR-374b-3p, hsa-miR-5692b, hsa-miR-5692a, hsa-miR-568, hsa-miR-95-5p, hsa-miR-4708-3p, hsa-miR-30a-5p, hsa-miR-520g-3p, hsa-miR-3605-5p, hsa-miR-513b-5p, hsa-miR-30e-5p, hsa-miR-4642, hsa-miR-3688-3p, hsa-miR-4524b-3p, hsa-miR-3612, hsa-miR-186-5p, hsa-miR-4510,
hsa-miR-548n, hsa-miR-4789-3p, hsa-miR-889-3p, hsa-miR-548w, hsa-miR-450b-5p, hsa-miR-21-5p, hsa-miR-17-3p, hsa-miR-92b-3p, hsa-miR-4688, hsa-miR-1303, hsa-miR-186-3p, hsa-miR-24-3p, hsa-miR-3924, hsa-miR-27a-3p, hsa-miR-6507-3p, hsa-miR-4793-3p, hsa-miR-4641, hsa-miR-4742-3p, hsa-miR-580-3p, hsa-miR-151a-3p, hsa-miR-4664-5p, hsa-miR-658, hsa-miR-1185-5p, hsa-miR-523-5p, hsa-miR-4640-5p,
hsa-miR-5581-5p, hsa-miR-203a-3p, hsa-miR-670-5p, hsa-miR-6752-3p, hsa-miR-513a-3p, hsa-miR-6514-3p, hsa-let-7e-5p, hsa-miR-526a-5p, hsa-miR-6788-5p, hsa-miR-6747-5p, hsa-miR-4460, hsa-miR-6860, hsa-miR-590-3p, hsa-miR-4668-3p, hsa-miR-324-5p, hsa-miR-6875-5p, hsa-miR-4722-5p, hsa-miR-484, hsa-miR-2467-3p, hsa-miR-5584-5p, hsa-miR-342-3p, hsa-miR-190a-3p, hsa-miR-4795-3p, hsa-miR-5703, hsa-miR-5690,
hsa-miR-5579-3p, hsa-miR-4747-3p, hsa-miR-1266-5p, hsa-miR-4803, hsa-miR-219a-1-3p, hsa-miR-548az-5p, hsa-miR-6749-5p, hsa-miR-4729, hsa-miR-6513-5p, hsa-miR-6516-5p, hsa-miR-137-3p, hsa-miR-1285-3p, hsa-miR-1294, hsa-miR-5588-3p, hsa-miR-548t-5p, hsa-miR-512-3p, hsa-miR-4784, hsa-miR-4728-5p, hsa-miR-298, hsa-miR-214-3p, hsa-let-7g-5p, hsa-miR-603, hsa-miR-5585-5p, hsa-miR-196a-5p, hsa-miR-548aq-5p,
hsa-miR-3126-5p, hsa-miR-4528, hsa-miR-4500, hsa-miR-8084, hsa-miR-3689b-3p, hsa-miR-6086, hsa-miR-3148, hsa-miR-4493, hsa-miR-3667-3p, hsa-miR-3943, hsa-miR-3659, hsa-miR-1273h-5p, hsa-miR-6718-5p, hsa-miR-766-3p, hsa-miR-4284, hsa-miR-8485, hsa-miR-548b-5p, hsa-miR-130a-5p, hsa-miR-548ae-5p, hsa-miR-30c-5p, hsa-miR-15b-5p, hsa-miR-8076, hsa-miR-519c-5p, hsa-miR-760, hsa-miR-1245a,
hsa-miR-31-5p, hsa-miR-4689, hsa-miR-3680-3p, hsa-miR-4469, hsa-miR-6884-5p, hsa-miR-125b-5p, hsa-miR-486-3p, hsa-miR-33a-5p, hsa-miR-513c-3p, hsa-miR-362-3p, hsa-miR-4717-5p, hsa-miR-6499-3p, hsa-miR-595, hsa-miR-4522, hsa-miR-877-5p, hsa-miR-6778-3p, hsa-miR-218-5p, hsa-miR-5006-3p, hsa-miR-6838-3p, hsa-miR-208b-5p, hsa-miR-3064-3p, hsa-miR-2861, hsa-miR-3190-3p, hsa-miR-5590-3p, hsa-miR-625-3p,
hsa-miR-3609, hsa-miR-4727-3p, hsa-let-7b-5p, hsa-miR-4253, hsa-miR-548i, hsa-miR-892c-3p, hsa-miR-1200, hsa-miR-29b-3p, hsa-miR-4658, hsa-miR-501-5p, hsa-miR-6847-3p, hsa-miR-4645-5p, hsa-miR-4794, hsa-miR-3689a-3p, hsa-miR-4661-5p, hsa-miR-5692c, hsa-miR-4505, hsa-miR-4690-3p, hsa-miR-6501-3p, hsa-miR-4762-5p, hsa-miR-548aj-3p, hsa-miR-3689b-5p, hsa-miR-6739-5p, hsa-let-7f-5p, hsa-miR-219a-2-3p,
hsa-miR-7-5p, hsa-miR-146a-5p, hsa-miR-8063, hsa-miR-8081, hsa-miR-5685, hsa-miR-615-3p, hsa-miR-23c, hsa-miR-1224-3p, hsa-miR-488-3p, hsa-miR-150-5p, hsa-miR-197-3p, hsa-miR-890, hsa-miR-4707-3p, hsa-miR-1301-3p, hsa-miR-4451, hsa-miR-148b-5p, hsa-miR-181c-5p, hsa-miR-6875-3p, hsa-miR-520a-3p, hsa-miR-495-3p, hsa-miR-5583-3p, hsa-miR-3689f, hsa-miR-548ax, hsa-miR-452-5p, hsa-miR-548ay-5p,
hsa-miR-20b-5p, hsa-miR-4758-5p, hsa-miR-6805-3p, hsa-miR-124-3p, hsa-miR-627-5p, hsa-miR-374b-5p, hsa-miR-3135a, hsa-miR-185-5p, hsa-miR-6733-5p, hsa-miR-144-5p, hsa-miR-17-5p, hsa-miR-548p, hsa-miR-3606-3p, hsa-miR-562, hsa-miR-3606-5p, hsa-miR-6130, hsa-miR-6084, hsa-let-7c-5p, hsa-miR-378a-3p, hsa-miR-6812-5p, hsa-miR-4425, hsa-miR-3187-5p, hsa-miR-454-3p, hsa-miR-612, hsa-miR-4316,
hsa-miR-4682, hsa-miR-744-5p, hsa-miR-3936, hsa-miR-4524b-5p, hsa-miR-518f-5p, hsa-miR-302e, hsa-miR-5089-5p, hsa-miR-4434, hsa-miR-4531, hsa-miR-3689c, hsa-miR-520e-3p, hsa-miR-518e-5p, hsa-miR-10b-5p, hsa-miR-122-5p, hsa-miR-1252-3p, hsa-miR-548x-3p, hsa-miR-320a-3p, hsa-miR-3160-3p, hsa-miR-142-5p, hsa-miR-6856-3p, hsa-miR-126-5p, hsa-miR-548o-5p, hsa-miR-122b-5p, hsa-miR-574-5p, hsa-miR-373-3p,
hsa-miR-892b, hsa-miR-6511a-5p, hsa-miR-214-5p, hsa-miR-302a-3p, hsa-miR-96-5p, hsa-miR-346, hsa-miR-4297, hsa-miR-208a-3p, hsa-miR-1247-3p, hsa-miR-4518, hsa-miR-7973, hsa-miR-4446-5p, hsa-miR-548d-5p, hsa-miR-125a-5p, hsa-miR-195-5p, hsa-miR-3927-3p, hsa-miR-361-5p, hsa-miR-6807-5p, hsa-miR-383-3p, hsa-miR-642a-5p, hsa-miR-520h, hsa-miR-20a-5p, hsa-miR-3177-5p, hsa-miR-519b-5p, hsa-miR-513b-3p,
hsa-miR-887-5p, hsa-miR-1238-5p, hsa-miR-548ab, hsa-miR-219b-3p, hsa-miR-4696, hsa-miR-93-5p, hsa-miR-3133, hsa-miR-27b-3p, hsa-miR-196a-3p, hsa-miR-496, hsa-miR-510-3p, hsa-miR-129-5p, hsa-miR-6856-5p, hsa-miR-106a-5p, hsa-miR-3529-5p, hsa-miR-6165, hsa-miR-3619-5p, hsa-miR-451b, hsa-miR-6808-3p, hsa-miR-5585-3p, hsa-miR-342-5p, hsa-miR-302b-3p, hsa-miR-18a-3p, hsa-miR-4676-3p, hsa-miR-5197-3p,
hsa-miR-1253, hsa-miR-6831-5p, hsa-miR-3153, hsa-miR-424-5p, hsa-miR-1277-5p, hsa-miR-16-5p, hsa-miR-7160-5p, hsa-miR-3679-5p, hsa-miR-1470, hsa-miR-302d-3p, hsa-miR-3150b-3p, hsa-miR-7155-5p, hsa-miR-4667-3p, hsa-miR-6734-5p, hsa-miR-6883-5p, hsa-miR-4455, hsa-miR-1261, hsa-miR-4708-5p, hsa-miR-98-5p, hsa-miR-302f, hsa-miR-4517, hsa-miR-378a-5p, hsa-miR-548ae-3p, hsa-miR-5089-3p, hsa-miR-545-5p,
hsa-miR-3135b, hsa-miR-4478, hsa-miR-3147, hsa-miR-100-5p, hsa-miR-200a-3p, hsa-miR-7977, hsa-miR-100-3p, hsa-miR-6749-3p, hsa-miR-125b-2-3p, hsa-miR-203b-5p, hsa-miR-103a-3p, hsa-miR-4726-5p, hsa-miR-4653-3p, hsa-miR-4251, hsa-miR-5680, hsa-miR-557, hsa-miR-500a-5p, hsa-miR-2681-5p, hsa-miR-4457, hsa-miR-8062, hsa-miR-15a-5p, hsa-miR-4694-3p, hsa-miR-559, hsa-miR-5695, hsa-miR-6790-5p,
hsa-miR-27b-5p, hsa-miR-6127, hsa-miR-548bb-5p, hsa-miR-6737-5p, hsa-miR-4783-5p, hsa-miR-4775, hsa-miR-410-3p, hsa-miR-6800-5p, hsa-miR-5011-5p, hsa-miR-650, hsa-miR-525-5p, hsa-miR-548aq-3p, hsa-miR-937-5p, hsa-miR-141-3p, hsa-miR-520d-3p, hsa-miR-193b-3p, hsa-miR-377-5p, hsa-miR-4651, hsa-miR-548ah-5p, hsa-miR-6500-3p, hsa-miR-326, hsa-miR-5691, hsa-miR-6728-5p, hsa-miR-181a-5p, hsa-miR-5696,
hsa-miR-455-3p, hsa-miR-1324, hsa-miR-32-5p, hsa-miR-616-3p, hsa-miR-30c-2-3p, hsa-miR-153-5p, hsa-miR-3664-5p, hsa-miR-1287-5p, hsa-miR-340-5p, hsa-miR-3973, hsa-miR-140-5p, hsa-miR-4524a-5p, hsa-miR-6874-3p, hsa-miR-4673, hsa-miR-4643, hsa-miR-508-5p, hsa-miR-34a-3p, hsa-miR-425-5p, hsa-miR-19b-3p, hsa-miR-192-5p, hsa-miR-6811-3p, hsa-miR-6743-5p, hsa-miR-6780a-5p, hsa-miR-513a-5p, hsa-miR-522-5p,
hsa-miR-6795-3p, hsa-miR-1827, hsa-miR-6511b-5p, hsa-miR-4745-5p, hsa-miR-548am-3p, hsa-miR-5589-5p, hsa-let-7a-5p, hsa-miR-571, hsa-miR-8067, hsa-miR-372-3p, hsa-miR-3617-3p, hsa-miR-335-5p, hsa-miR-10a-5p, hsa-miR-548am-5p, hsa-miR-664a-5p, hsa-miR-488-5p, hsa-miR-6880-3p, hsa-miR-761, hsa-miR-3163, hsa-miR-369-3p, hsa-miR-6811-5p, hsa-miR-6508-5p, hsa-miR-4691-5p, hsa-miR-520c-3p, hsa-miR-4755-5p,
hsa-miR-324-3p, hsa-miR-132-3p, hsa-miR-6133, hsa-miR-6508-3p, hsa-miR-519d-3p, hsa-miR-520a-5p, hsa-miR-1915-5p, hsa-miR-558
